GO term: response to interferon-beta
Species: Danio rerio
Database: Gene Ontology annotations
Description: Any process that results in a change in state or activity of a cell or an organism (in terms of movement, secretion, enzyme production, gene expression, etc.) as a result of an interferon-beta stimulus. Interferon-beta is a type I interferon.
Identifier: GO:0035456
Synonyms: response to fiblaferon; response to fibroblast interferon; response to interferon beta
Parent terms: is a response to cytokine
Aspect: biological process
Evidence codes: ISS sequence or structural similarity

Genes annotated directly (1):
- shfl (shiftless antiviral inhibitor of ribosomal frameshifting): involved in, ISS
